Organism: Homo sapiens
Source: DSigDB
Evidence: ChEMBL activity

Targets (2):
- TSHR (thyroid stimulating hormone receptor): Potency 31622.8 nM
- CYP2D6 (cytochrome P450 family 2 subfamily D member 6 (gene/pseudogene)): AC50 6309.57 nM; Potency 6309.6 nM

Compound: Atomoxetine
